Organism: Canis lupus familiaris
Source: Gene Ontology annotations
Aspect: cellular component
Evidence codes: IEA electronic annotation

Genes annotated directly: located in, IEA (22):
- ATP6V0B (ATPase H+ transporting V0 subunit b)
- NECAP2 (NECAP endocytosis associated 2)
- A0A8I3NXR6
- ATP6AP2 (ATPase H+ transporting accessory protein 2)
- ATP6V1D (ATPase H+ transporting V1 subunit D)
- ATP6V1A (ATPase H+ transporting V1 subunit A)
- ADCY8 (adenylate cyclase 8)
- ATP6V1B2 (ATPase H+ transporting V1 subunit B2)
- ATP6V0A1 (ATPase H+ transporting V0 subunit a1)
- DBNL (drebrin like)
- REEP6 (receptor accessory protein 6)
- NECAP1 (NECAP endocytosis associated 1)
- ATP6V1C1 (ATPase H+ transporting V1 subunit C1)
- ATP6V1H (ATPase H+ transporting V1 subunit H)
- A0A8I3MXM5
- AP3B2 (adaptor related protein complex 3 subunit beta 2)
- AP3B1 (adaptor related protein complex 3 subunit beta 1)
- DENND1A (DENN domain containing 1A)
- AP1M1 (adaptor related protein complex 1 subunit mu 1)
- ATP6V0C (ATPase H+ transporting V0 subunit c)
- PHLPP2 (PH domain and leucine rich repeat protein phosphatase 2)
- AP1M2 (adaptor related protein complex 1 subunit mu 2)

Further genes annotated to more specific terms (25):
- AFTPH (aftiphilin)
- AP1G2 (adaptor related protein complex 1 subunit gamma 2)
- AP1S1 (adaptor related protein complex 1 subunit sigma 1)
- AP1S2 (adaptor related protein complex 1 subunit sigma 2)
- AP2A1 (adaptor related protein complex 2 subunit alpha 1)
- AP2A2 (adaptor related protein complex 2 subunit alpha 2)
- AP2B1 (adaptor related protein complex 2 subunit beta 1)
- AP2M1 (adaptor related protein complex 2 subunit mu 1)
- AP4B1 (adaptor related protein complex 4 subunit beta 1)
- CLBA1 (clathrin binding box of aftiphilin containing 1)
- CLINT1 (clathrin interactor 1)
- CLTA (clathrin light chain A)
- CLTB (clathrin light chain B)
- CLTC (clathrin heavy chain)
- CLTCL1 (clathrin heavy chain like 1)
- ENTHD1 (ENTH domain containing 1)
- EPN1 (epsin 1)
- EPN2 (epsin 2)
- EPN3 (epsin 3)
- LOC119868747 (AP-1 complex subunit sigma-2-like)
- RASSF9 (Ras association domain family member 9)
- SLC18A3 (solute carrier family 18 member A3)
- STON1 (stonin 1)
- SYNRG (synergin gamma)
- TBC1D5 (TBC1 domain family member 5)

GO term: clathrin-coated vesicle membrane
The lipid bilayer surrounding a clathrin-coated vesicle.
Identifier: GO:0030665
Parent terms: is a coated vesicle membrane; part of clathrin-coated vesicle
Child terms with annotated genes: trans-Golgi network transport vesicle membrane (16); clathrin vesicle coat (28); clathrin-coated endocytic vesicle membrane (7)
